# PMC2756331 F1

Organism: Homo sapiens
Source: Enrichr library PFOCR Pathways 2023
Set type: genes read from a pathway figure of a published paper
Resource: https://pfocr.wikipathways.org/

Genes (9):
BAD BDNF CDC42 FRS2 GRB2 GSK3A NGF NTS PDK1

Study: PMC2756331
